Peritoneal MΦ 6 Lavin Et Al. 2014
Homo sapiens, Enrichr library MAGNET 2023

Set type: genes differentially expressed in disease samples or models against controls
Resource: https://magnet-winterlab.herokuapp.com/

Genes (243):
ACACA, ACLY, ACY1, ADAM8, ADSS2, AFAP1L1, ALOX15, ANAPC2, ANKLE2, ANKRD33B, AP1G1, AP1M1, APBB1IP, AQP9, ARG1, ARHGAP29, ARHGEF12, ARHGEF3, ARID1B, ARMC2, ARRB1, ARSA, ARSG, ASXL1, ATMIN,
ATP1B3, BCAM, C4A, C4B, CACYBP, CALD1, CALML4, CAMK1, CAPN5, CAV2, CCDC50, CCDC85B, CD37, CDAN1, CDC42EP4, CGNL1, CHST12, CLEC4D, CLEC4E, CMKLR1, CMTM3, CNBP, COMT, CRYL1, CTBP2,
CXCL13, CXXC1, DAPP1, DENND4A, DERL1, DHRS3, DHRS7, DNAJC30, DNPEP, DPM1, DPYSL3, DRAP1, DRG1, DUSP23, DUSP3, EDNRB, ELOVL5, ENGASE, ENPP4, ETNK1, EVI5, F5, FAF1, FAM20A, FAM20C,
FAM43A, FBXW7, FGFR1, FHL3, FKBP3, FLNB, FYCO1, GARNL3, GATA6, GBE1, GFOD1, GIMAP6, GLUL, GNAI3, GNAQ, GPR35, GPRC5B, GRHPR, GRTP1, GTF2I, GYPC, HAL, HBP1, HDC, HGSNAT,
HK1, HSPA12A, HTRA3, ICAM2, IRF2, ISYNA1, ITGA6, ITGAM, ITGB1, KANK2, KHK, KIFC3, KLF2, KLHL6, LANCL1, LBP, LIMK1, LRG1, LTBP1, LYVE1, MAN2A1, MAST2, MBD1, METAP1D, MFSD6,
MIER1, MIR199B, MIR326, MIR568, MIR99A, MLXIPL, MRFAP1, MSTO1, MTSS1, NAV1, NBEAL2, NEDD4, NFIA, NFIC, NFKBIA, NHERF2, NME3, NOTCH1, NOTCH2, NSFL1C, NT5E, NTNG2, NUP85, NUPR1, OSBPL9,
P2RX1, PADI4, PBX1, PBX3, PDLIM2, PELP1, PFKL, PGRMC2, PID1, PIK3C3, PIK3R5, PITPNB, PITPNC1, PLEK, PLRG1, PLXDC2, PMP22, PNRC1, POLR3GL, POP5, PPP3CA, PRG4, PRKD3, PRRC2B, PRTN3,
PTGER4, PTGIS, PTGR3, PTPRE, PYCARD, RAB11FIP5, RAB22A, RAB27A, RAB32, RAD23B, RALGAPA2, RAP1B, RFK, RILPL2, RNF216, RNF25, RRAS2, S1PR1, SAA3P, SAMSN1, SCN1B, SEC22B, SELP, SERPINB2, SH3KBP1,
SLC61A1, SMAD3, SNAP23, SNX2, SNX27, SPATA6, SPTLC2, SSBP4, SSR3, ST3GAL3, ST3GAL4, ST3GAL5, ST8SIA6, STT3B, STX2, SULT1A1, TFG, TGFB2, THBS1, TIAM2, TIMD4, TIMP2, TMCC1, TMEM165, TNFAIP8,
TNFRSF1A, TOX2, TRIM8, TUSC2, TXNIP, UAP1, UBE2B, UBXN4, UNC50, USP1, USP3, USP8, UVRAG, VAMP3, VPS35, WNT2, YEATS4, ZMYND11
